# jasmonic acid and ethylene-dependent systemic resistance, jasmonic acid mediated signaling pathway

Organism: Arabidopsis thaliana
Source: Gene Ontology annotations
Aspect: biological process
Evidence codes: TAS traceable author statement

The series of molecular signals mediated by jasmonic acid involved in jasmonic acid/ethylene (ethene) dependent systemic resistance.

Genes annotated directly (2):
- CPR5 (CPR5 protein): acts upstream of or within, TAS PMID:11439127
- MPK4 (MAP kinase 4): acts upstream of or within, TAS PMID:11544109

Identifier: GO:0009868
Synonyms: jasmonic acid and ethene-dependent systemic resistance, jasmonic acid mediated signaling pathway; jasmonic acid mediated signaling pathway (jasmonic acid/ethene-dependent systemic resistance); jasmonic acid mediated signaling pathway (jasmonic acid/ethylene-dependent systemic resistance); jasmonic acid/ethene-dependent systemic resistance, jasmonic acid mediated signaling pathway; jasmonic acid/ethene-dependent systemic resistance, jasmonic acid mediated signalling pathway; jasmonic acid/ethylene-dependent systemic resistance, jasmonic acid mediated signaling pathway
Parent terms: is a jasmonic acid mediated signaling pathway; part of response to jasmonic acid stimulus involved in jasmonic acid and ethylene-dependent systemic resistance
